# Regulatory T (Treg) cell, Skin, Melanoma

Organism: Homo sapiens
Source: CellMarker 2.0
Tissue: Skin
Condition: Melanoma

Marker genes (6):
- FOXP3 (forkhead box P3): experiment (PMID 30054281)
- CD3: experiment (PMID 30054281)
- CTLA4 (cytotoxic T-lymphocyte associated protein 4): reported as CTLA-4; experiment (PMID 30054281)
- CCR4 (C-C motif chemokine receptor 4): experiment (PMID 34407944)
- IL2RA (interleukin 2 receptor subunit alpha): reported as CD25; experiment (PMID 34407944)
- CD4 (CD4 molecule): experiment (PMID 30054281)

Papers: Anti-CTLA-4 Immunotherapy Does Not Deplete FOXP3 + Regulatory T Cells (Tregs) in Human Cancers. Clinical cancer research : an official journal of the American Association for 2019 (PMID 30054281) | Immune checkpoint inhibitors increase T cell immunity during SARS-CoV-2 infection. Science advances 2021 (PMID 34407944)
